Disease: PREMATURE CENTROMERE DIVISION
Species: Homo sapiens
Database: DisGeNET, all sources
UMLS: C1859308
Class: Disease or Syndrome

Score below 0.1, mostly text-mined (66):
- CDR2 (cerebellar degeneration related protein 2)
- SLC22A5 (solute carrier family 22 member 5)
- CDR2L (cerebellar degeneration related protein 2 like)
- CDR1 (cerebellar degeneration related 1)
- ETFDH (electron transfer flavoprotein dehydrogenase)
- AGTPBP1 (ATP/GTP binding carboxypeptidase 1)
- BCL2 (BCL2 apoptosis regulator)
- CA8 (carbonic anhydrase 8 (inactive))
- RUNX1T1 (RUNX1 partner transcriptional co-repressor 1)
- CD19 (CD19 molecule)
- MS4A1 (membrane spanning 4-domains A1)
- CD40 (CD40 molecule)
- CDKN2A (cyclin dependent kinase inhibitor 2A)
- CENPB (centromere protein B)
- AKR1C4 (aldo-keto reductase family 1 member C4)
- COX8A (cytochrome c oxidase subunit 8A)
- DNAH5 (dynein axonemal heavy chain 5)
- DNAH6 (dynein axonemal heavy chain 6)
- ERBB2 (erb-b2 receptor tyrosine kinase 2)
- ETFA (electron transfer flavoprotein subunit alpha)
- DRC4 (dynein regulatory complex subunit 4)
- HLA-DQA1 (major histocompatibility complex, class II, DQ alpha 1)
- HLA-DRB1 (major histocompatibility complex, class II, DR beta 1)
- HSPA5 (heat shock protein family A (Hsp70) member 5)
- HTC2 (hypertrichosis 2 (generalized, congenital))
- ICAM1 (intercellular adhesion molecule 1)
- IL6 (interleukin 6)
- CXCL8 (C-X-C motif chemokine ligand 8)
- MEN1 (menin 1)
- NCAM1 (neural cell adhesion molecule 1)
- NOTCH3 (notch receptor 3)
- PCBD1 (pterin-4 alpha-carbinolamine dehydratase 1)
- PROC (protein C, inactivator of coagulation factors Va and VIIIa)
- PTPRC (protein tyrosine phosphatase receptor type C)
- RELA (RELA proto-oncogene, NF-kB subunit)
- SDC1 (syndecan 1)
- SLC22A4 (solute carrier family 22 member 4)
- SNRPB (small nuclear ribonucleoprotein polypeptides B and B1)
- SYT1 (synaptotagmin 1)
- TNF (tumor necrosis factor)
- TP53 (tumor protein p53)
- ZIC1 (Zic family zinc finger 1)
- ZIC2 (Zic family zinc finger 2)
- DNAH11 (dynein axonemal heavy chain 11)
- CREB3 (cAMP responsive element binding protein 3)
- CBX1 (chromobox 1)
- LDLRAP1 (low density lipoprotein receptor adaptor protein 1)
- DNAI1 (dynein axonemal intermediate chain 1)
- TRAT1 (T cell receptor associated transmembrane adaptor 1)
- IBD5 (inflammatory bowel disease 5)
- KRT20 (keratin 20)
- DNAAF5 (dynein axonemal assembly factor 5)
- PNPLA2 (patatin like domain 2, triacylglycerol lipase)
- NOD2 (nucleotide binding oligomerization domain containing 2)
- GORASP1 (golgi reassembly stacking protein 1)
- WNK1 (WNK lysine deficient protein kinase 1)
- SPEF2 (sperm flagellar and cilia associated 2)
- ZIC4 (Zic family zinc finger 4)
- TRIM9 (tripartite motif containing 9)
- RBM45 (RNA binding motif protein 45)
- IL23R (interleukin 23 receptor)
- GAS2L2 (growth arrest specific 2 like 2)
- POC1B (POC1 centriolar protein B)
- DNAAF3 (dynein axonemal assembly factor 3)
- LINC01194 (long independently transcribed non-coding RNA 1194)
- TRIM67 (tripartite motif containing 67)
